Organism: Homo sapiens
Source: miEAA, miRPathDB GO Biological process mature

microRNAs (6):
- hsa-miR-22-3p
- hsa-miR-199a-5p
- hsa-miR-200c-3p
- hsa-miR-29b-1-5p
- hsa-miR-214-3p
- hsa-miR-146a-5p

microRNA set: positive regulation of bone mineralization
